Set: GOBP_VESICLE_MEDIATED_TRANSPORT_TO_THE_PLASMA_MEMBRANE
Species: Mus musculus
Database: MSigDB 2026.2.Mm, GO biological process
Description: vesicle-mediated transport to the plasma membrane
Exact source: GO:0098876

Members (191):
Rabep1, Vps39, Snap47, Eipr1, Snx17, Optn, Ankrd27, Phaf1, Inpp5f, Vps29, Ccdc22, Nsf, Vamp3, Mtmr4, Vamp4, Sort1, Snx7, Vps52, Popdc1, Rab12, Mylk, Vps13b, Sptbn1, Rab8b, Aldh7a1,
Vamp5, Akt1, Macf1, Csk, Stx7, Dnajc13, Eps15, Exoc6b, Nsg1, Epb41l1, Arl4c, Fcgr2b, Snap23, Commd1, Grip1, Ehd4, Sorl1, Gdi1, Ehbp1l1, Snx27, Vti1a, Micall2, Vps54, Amn, Stx6,
Sec13, Atp9a, Zdhhc2, Wipf3, Vamp8, Bltp1, Arfrp1, Arl3, Stx12, Acsl3, Rab31, Arhgap44, Rab11fip4, Ank3, Snx4, Mia2, Steap2, Cep19, Stx8, Grip2, Dync1li1, Coro1a, Myo1d, Capn10, Rnf115,
Golga4, Cttn, Scrib, Golga7, Cmtm6, Dnm2, Stxbp5l, Myo5b, Pkdcc, Vti1b, Sacm1l, Arhgap1, Rab11b, Vps51, Rab7, Rab8a, Snx31, Bbs1, Gga3, Acap2, Chic2, Sys1, Stx3, Golph3l, Cnst,
Llgl1, Rab14, Vps35l, Scarb2, Ccdc93, Bbs2, Stx4a, Rab10, Lyplal1, Vamp2, Lypla1, Golph3, Vps53, Snx30, Mfsd8, Rab26, Ywhae, Lrrc7, Camk2a, Lpar1, Entr1, Rack1, Exoc1, Krt18, Washc1,
Dennd1b, Vps26a, Rab35, Dennd1c, Def6, Clstn1, Arhgap8, Ndrg4, Rab34, Hgs, Vps26c, Snx3, Lmtk2, Dlg3, Ehd2, Kif13a, Gga2, Ptpn23, Trarg1, Ehbp1, Atp6ap1, Blzf1, Ehd1, Ehd3, Vps50,
Exoc2, Arf6, Rab11a, Tm9sf4, Rab13, Llgl2, Micall1, Vps35, Rab11fip3, Exoc4, Gga1, Pla2g3, Stx16, Sec23a, Ankrd50, Pla2g4e, Wdr44, Snf8, Arfgef2, Mamdc4, Rab17, Snx12, Gripap1, Stxbp5, Exoc8,
C2cd6, Sec16a, Prepl, Atp2c1, Actn2, Arf1, Slc1a1, Stx11, Sh3tc2, Exoc6, Akap5, Cln3, Cplx1, Mapk10, Epg5, Dennd1a
